Organism: Homo sapiens
Source: Harmonizome dataset GeneRIF Biological Term Annotations
Set type: biological term
Association: gene-biological term associations from literature-supported statements describing functions of genes
Measurement: association by literature curation

Genes (467):
A2M, ABCA4, ABCB1, ABCG2, ACE, ACKR1, ACSM2B, ACTN3, ADAM33, ADD1, ADH1B, ADIPOQ, ADM, ADRB1, AEBP1, AGER, AGT, AGTR1, AHSG, AKR1B10, ALDH1B1, ALDH2, ALOX12, ALOX15, AMPD1,
ANO5, APC, APH1B, APOA1, APOB, APOC3, APOE, APOH, AQP1, AQP4, AR, ARHGEF12, ARHGEF3, ARID1A, ARMS2, ARRB2, AS3MT, ASPN, ATP6AP2, AVPR2, BACE1, BCHE, BDNF, BEAN1, BGLAP,
BIRC5, BMI1, BRAF, BRCA1, BRCA2, BTC, BTNL2, C2, C3, C9orf72, CADM1, CALB1, CALCA, CALCRL, CARTPT, CASP7, CAV1, CAV2, CCL2, CCL21, CCL4L1, CCL4L2, CCND1, CCR2, CCR5,
CD14, CD19, CD209, CD22, CD24, CD244, CD36, CD58, CDK6, CDKAL1, CDKN1A, CDKN1B, CETP, CFB, CFH, CFTR, CHD5, CHEK2, CHI3L1, CLEC4M, CLPS, CLU, CNDP1, CNP, CNR1,
COL1A1, COL2A1, COMT, CRHR2, CRP, CRYGD, CTLA4, CTSW, CXCL8, CYBA, CYP11A1, CYP11B2, CYP17A1, CYP19A1, CYP1A1, CYP1A2, CYP1B1, CYP21A2, CYP27B1, CYP2A13, CYP2A6, CYP2B6, CYP2C19, CYP2C8, CYP2C9,
CYP2D6, CYP2E1, CYP2J2, CYP2R1, CYP2W1, CYP3A4, CYP3A5, CYP46A1, DAOA, DAOA-AS1, DAZL, DBI, DEFB1, DLG5, DNASE1L3, DPYD, DRD2, DRD3, DRD4, DRD5, DSG2, DTNBP1, EGF, EGFR, EIF4G1,
ELANE, ENPP1, ERAP1, ERBB3, ERCC1, ERCC2, ERCC4, ESR1, ESR2, F13A1, F2, F5, FABP2, FBLN1, FBN1, FCER1A, FCGR2A, FCN2, FCRL3, FDPS, FGB, FGFR2, FGFR4, FGG, FLG,
FLNB, FOXE1, FOXO1, FOXO3, FSHR, FTO, FUT2, FUT3, G6PC3, GABRA1, GABRA2, GALNT2, GC, GCK, GFPT1, GHRL, GHSR, GIGYF2, GJA3, GJB2, GLYAT, GNB3, GPR174, GRIN2B, GRM3,
GSK3B, GSTM1, GSTM3, GSTP1, GSTT1, GSTT2, HADH, HADHB, HBA1, HDC, HFE, HIF1A, HLA-A, HLA-B, HLA-C, HLA-DPB1, HLA-DQB1, HLA-DRA, HLA-DRB1, HLA-DRB3, HLA-DRB4, HLA-E, HMOX1, HNF1A, HNF4A,
HNMT, HPGD, HSD11B1, HSD3B1, HSPA1A, HSPA1B, HSPA1L, HTR2A, HTRA1, IBD5, IFNG, IFNL3, IGF1, IGFBP3, IGHMBP2, IL10, IL15, IL18, IL1A, IL1B, IL1RN, IL2, IL23R, IL4, IL4R,
IL6, IL7R, IMPA2, IMPDH2, INHBB, INPP5D, INS, IRAK1, IRF1, IRF5, IRS1, ITGAM, ITGAV, ITGAX, KCNQ1, KEL, KIR2DL4, KIR2DS1, KISS1R, KIT, KLK3, KRAS, KRTAP1-1, KRTAP1-3, KRTAP1-4,
KRTAP1-5, LAMC1, LEP, LGALS8, LHX8, LINGO1, LIPA, LIPC, LIPG, LOXL1, LPL, LRP1, LRRK2, LTA, LTB4R, LTB4R2, MAG, MAPT, MC4R, MCPH1, MDM2, MET, MGMT, MIF, MIR146A,
MIR196A2, MIR27A, MKS1, MMP1, MMP14, MMP2, MMP20, MMP9, MPO, MS4A1, MS4A2, MSH2, MTHFR, MTR, MTRR, MUTYH, MYCN, MYOC, NAMPT, NANOS3, NAT2, NDUFS2, NDUFV2, NECTIN1, NEWENTRY,
NFKB1, NGFR, NME1, NOD1, NOD2, NOS1, NOS2, NOS3, NOTCH3, NPPB, NPY1R, NQO1, NR1H3, NR4A2, NR5A1, NRAS, NRG1, NTRK2, OGG1, OLR1, OPA1, OPTN, OSMR, OXTR, PADI4,
PANK2, PARK16, PCSK9, PDCD1, PDGFRA, PHB1, PINK1, PIP4K2A, PITX3, PLA2G7, PLCE1, POMT1, PON1, PPARG, PPP1R1B, PPP1R3A, PRKCH, PRKN, PRLHR, PSMA6, PTGDR, PTGES2, PTPN1, PTPN2, PTPN22,
PTPRC, PTX3, RANBP2, RBP4, RET, RGS4, ROS1, RP1, SCGB3A2, SCN1A, SCN8A, SEL1L, SELE, SELP, SERPINA1, SERPINA3, SERPINE1, SERPINF1, SERPINI1, SH2B1, SLC1A2, SLC22A12, SLC22A4, SLC22A5, SLC25A13,
SLC2A1, SLC2A9, SLC44A2, SLC45A2, SLC4A10, SLC6A2, SLC6A3, SLC6A4, SLCO1B1, SLCO1B3, SNCA, SORL1, SOX6, SP1, SP4, SPARC, ST8SIA2, STAT3, STAT4, STK11, STK39, SULT2A1, SUMO4, SYN3, TAB2,
TACR1, TCF4, TCF7L2, TERT, TGFB1, TGFBI, TGFBR1, TGFBR2, TGIF1, TLR3, TLR4, TLR5, TMPRSS2, TNF, TNFAIP3, TNFRSF11B, TNFRSF1A, TNFRSF1B, TNFSF15, TOMM40, TP53, TPH1, TPH2, TPMT, TRIT1,
TYMS, UCHL1, UCP2, UCP3, UGT1A1, UGT2B17, UGT2B7, USF1, USH2A, USP26, VDR, VEGFA, VKORC1, WWC1, XRCC1, XRCC3, ZFP36

Gene list: caucasian
Denotes person with European, Middle Eastern, or North African ancestral origin who identifies, or is identified, as White. (Experimental Factor Ontology, EFO_0003156)
